Beta cells
Mus musculus, PanglaoDB

Organ: Pancreas
Germ layer: Endoderm

Canonical markers (51):
- Adcyap1 (adenylate cyclase activating polypeptide 1)
- Bmp5 (bone morphogenetic protein 5)
- Casr (calcium-sensing receptor)
- Cd40 (CD40 antigen)
- Dlk1 (delta like non-canonical Notch ligand 1)
- Edaradd (EDAR associated via death domain)
- Efna5 (ephrin A5)
- Ero1b (endoplasmic reticulum oxidoreductase 1 beta)
- Ezh1 (enhancer of zeste 1 polycomb repressive complex 2 subunit)
- Ffar2 (free fatty acid receptor 2)
- Fxyd2 (FXYD domain-containing ion transport regulator 2)
- G6pc2 (glucose-6-phosphatase, catalytic, 2)
- Gcgr (glucagon receptor)
- Rgs16 (regulator of G-protein signaling 16)
- Gjd2 (gap junction protein, delta 2)
- Hamp (hepcidin antimicrobial peptide)
- Hopx (HOP homeobox)
- Iapp (islet amyloid polypeptide)
- Igf2 (insulin-like growth factor 2)
- Ins1 (insulin I)
- Ins2 (insulin II)
- Isl1 (ISL1 transcription factor, LIM/homeodomain)
- Jph3 (junctophilin 3)
- Mafa (MAF bZIP transcription factor A)
- Lmx1a (LIM homeobox transcription factor 1 alpha)
- Mafb (MAF bZIP transcription factor B)
- Meg3 (maternally expressed 3)
- Neurod1 (neurogenic differentiation 1)
- Nkx2-2 (NK2 homeobox 2)
- Nkx6-1 (NK6 homeobox 1)
- Nkx6-2 (NK6 homeobox 2)
- Nptx2 (neuronal pentraxin 2)
- Ntrk1 (neurotrophic tyrosine kinase, receptor, type 1)
- Pax4 (paired box 4)
- Pax6 (paired box 6)
- Pcsk1 (proprotein convertase subtilisin/kexin type 1)
- Pcsk2 (proprotein convertase subtilisin/kexin type 2)
- Pdx1 (pancreatic and duodenal homeobox 1)
- Pfkfb2 (6-phosphofructo-2-kinase/fructose-2,6-biphosphatase 2)
- Pir (pirin)
- Rims1 (regulating synaptic membrane exocytosis 1)
- Scgn (secretagogin, EF-hand calcium binding protein)
- Sh3gl2 (SH3-domain GRB2-like 2)
- Six2 (sine oculis-related homeobox 2)
- Six3 (sine oculis-related homeobox 3)
- Slc2a2 (solute carrier family 2 (facilitated glucose transporter), member 2)
- Slc30a8 (solute carrier family 30 (zinc transporter), member 8)
- Smad9 (SMAD family member 9)
- Stxbp5 (syntaxin binding protein 5 (tomosyn))
- Syt13 (synaptotagmin XIII)
- Tgfbr3 (transforming growth factor, beta receptor III)

Other markers (1):
- Npy (neuropeptide Y)
